# RCM-1

Organism: Homo sapiens
Source: Harmonizome dataset COSMIC Cell Line Gene CNV Profiles
Set type: cell line
Association: gene-cell line associations by copy number variation of gene across cell lines
Measurement: copy number variation by microarray

High copy number (1):
MIR4300

Low copy number (3):
- ATP6V1G3 (ATPase H+ transporting V1 subunit G3)
- PUDP (pseudouridine 5'-phosphatase)
- HCG4B (HLA complex group 4B)
